Organism: Homo sapiens
Source: Enrichr library Rummagene signatures
Set type: gene sets mined from supplementary tables of open-access papers
Resource: https://rummagene.com/

Labelled down (50):
INPP5B, TRIO, PPP1R14D, MTOR, PIP5K1C, LPIN1, PRKACA, BMPR2, BRAF, ALPK2, ITK, MARK1, CLK2, ABL1, DUSP3, CSNK2A3, HIPK1, HCK, NUAK2, SCYL3, AKT3, MAP3K7, PPP1R36, INSR, PIK3R4,
NEK3, TPTE, CAMK1G, NEK8, MAP3K12, SIK2, CDK8, PTPN9, TAOK3, CSNK2A1, PPP1R7, PKN1, PLPPR2, STK31, CILK1, ABL2, PTPRZ1, PTPRO, PTPRG, TPTE2, AURKA, NME6, SMG1, EPHB1, CHEK1

Gene set: PMC8068315-NIHMS1689264-supplement-3.xlsx-2 HighSel Down-Gene
Study: PMC8068315
